Organism: Homo sapiens
Source: ChEA3 tissue library, colon
Content: genes co-expressed with the factor in samples of this tissue

Co-expressed genes (300):
MECOM, CFTR, EHF, MAP7, ATP8B1, PKP2, CRYBG1, CD24, ATP10B, SLC9A2, MYO5B, SH3BGRL2, TRIM2, FNBP1L, GNE, CASK, GPBP1L1, EPCAM, LRATD1, SERINC5, EPB41L4B, XK, HOOK1, FBXO34, OTULINL,
GUCY2C, FARP2, FAR2, PPP1R1B, SATB2, AKAP1, AFDN, TMEM168, HSD17B4, PREP, TRABD2A, GOLIM4, UQCRC2, PLEKHH1, DLG3, TLN2, POF1B, NET1, SLC30A9, ESRP1, SLC35A3, DSG2, ARHGAP44, PTPRD, KRCC1,
MLEC, VAV3, CMTM4, GALNT3, NDUFS1, ZDHHC23, RBM47, ARFGEF3, SLC25A24, PPARG, ANKDD1B, COG2, PANK3, RAB11FIP1, PLCH1, PWWP2A, CKMT1A, MFSD6, TNFRSF11A, FERMT1, UNC13B, SPAG1, MCU, ATP2C2, EEIG2,
LRRCC1, CDH1, RALGAPA2, PFKFB2, ATP1B1, ACSM3, MYO1D, EPHB2, CLMN, NOX1, CDX1, UGT8, TCEA3, CDS1, PTPRK, SUCLG2, CLINT1, RAVER2, PGGT1B, NIPAL2, MBOAT1, IQGAP2, GPA33, ST6GALNAC1, NRIP1,
SH3D19, GALNT7, GPD1L, SYTL2, SIPA1L2, LGALS4, USP54, PHKB, SACK1B, CDH17, GOLM1, SLC67A2, SPTBN1, SPON1, ARFGEF1, PTBP3, FASTKD1, PLCE1, ZDHHC3, DHX32, ZNF33A, SYNJ2BP, CDHR1, GALM, IL17RB,
PARM1, PANK1, ERLIN2, ARFGEF2, ABCD3, GFPT1, MCCC2, NEK3, KIF16B, AFTPH, FRYL, HEPH, ZKSCAN1, DSP, FZD5, TM9SF3, SPMIP10, MYO5C, ETFA, SLC35D1, SEMA5A, PLEKHA6, CPT1A, SHROOM3, ETS2,
CTNND1, KIF13B, EDEM3, GSR, ZBTB38, NANS, SPG11, ZFP62, TMEM87A, PTPN3, EML4, MYO1E, LGR4, COP1, NEO1, PPIP5K1, SH3RF2, TOX3, GALNT12, IBTK, CCND2, OR6T1, NBR1, HMGCS2, DUSP16,
KLF3, MRPL35, TPD52, SRPK1, DSC2, ARHGEF38, CLCN3, ATP8A1, SLC44A3, SOWAHB, SLC35B3, CD2AP, IRF6, STRBP, ARHGAP32, STRN, HADH, SLC26A3, EXPH5, CASD1, USH1C, B3GALT1, RP11-284B18.3, IDH2, PDCD4,
ATP5F1A, TFCP2L1, HADHA, CMAS, NAPEPLD, HNF4A, GOLGA4, DOP1B, CHPT1, PIK3C2B, NRARP, PDZD8, SMC5, ALDH18A1, PAFAH2, SH3YL1, BDH1, LNX2, H2AC8, GNAQ, ARSD, AFG3L2, MOB3B, BSPRY, RAB15,
OXGR1, RP3-406A7.5, ICA1, SLC26A2, CDC50B, PDE8A, KDM4C, FUT4, AK3, CANT1, PATJ, LIMA1, RASSF6, KIAA0232, CD164, PARP4, SLC25A46, DYRK2, BCL2L15, PRELID2, AMACR, ANKH, MAGI3, SACK1F, PDSS1,
VSIG10, KB-1247B1.1, CFAP44, CCNL2P1, PRKAA1, NCOR1, MMUT, HOXA13, SLC39A8, WASHC2C, AKAP9, GDI2, MIER1, DENND4C, GAREM1, EHHADH, ERCC5, CAST, VPS36, ARHGAP21, KTN1, ECPAS, PAQR8, EFCAB14, TMEM87B,
VPS54, HNMT, ARHGEF10L, ABR, MTUS1, KRT20, SLC27A2, RP11-172C16.5, SGK2, CNTN3, FAM135A, PAPSS2, PLS1, AHCYL2, FHDC1, CHDH, EPS8, CYP2J2, ACOT13, SNX13, PRLR, ATP5PB, PLCB4, MAOA, ATP1A1

Transcription factor: MYB (MYB proto-oncogene, transcription factor)
